GO term: butanediol biosynthetic process
Species: Aspergillus nidulans FGSC A4
Database: Gene Ontology annotations
Description: The chemical reactions and pathways resulting in the formation of butanediol; the biologically relevant isomer is 2,3-butanediol.
Identifier: GO:0034079
Synonyms: butanediol anabolism; butanediol biosynthesis; butanediol fermentation; butanediol formation; butanediol synthesis; butylene glycol biosynthesis
Parent terms: is a pyruvate fermentation; is a butanediol metabolic process; is a glycol biosynthetic process; is a secondary alcohol biosynthetic process
Aspect: biological process
Evidence codes: IBA biological aspect of ancestor

Genes annotated directly (2):
- ANIA_09288 (2,3-butanediol dehydrogenase): involved in, IBA
- ANIA_02158 (2,3-butanediol dehydrogenase): involved in, IBA
